Enlarged Placenta MP:0004260
Mus musculus, Enrichr library MGI Mammalian Phenotype Level 4 2024

Set type: genes associated with a phenotype
Resource: http://www.informatics.jax.org/

Genes (11):
Grb10, Cdkn1c, Igf2r, Pdgfra, Rtl1, Tyrobp, Plac1, Nrk, Lepr, Il5, Hcst
